regulation of microtubule cytoskeleton organization
Candida parapsilosis CDC317, Gene Ontology annotations

Any process that modulates the frequency, rate or extent of the formation, arrangement of constituent parts, or disassembly of cytoskeletal structures comprising microtubules and their associated proteins.

Identifier: GO:0070507
Synonyms: regulation of microtubule cytoskeleton organisation; regulation of microtubule dynamics
Parent terms: is a regulation of microtubule-based process; is a regulation of cytoskeleton organization
Regulates: regulates microtubule cytoskeleton organization
Child terms with annotated genes: regulation of spindle organization (3)
Aspect: biological process
Evidence codes: IEA electronic annotation

Genes annotated directly (3):
- CPAR2_500800 (uncharacterized protein): acts upstream of or within, IEA
- CST20 (mitogen-activated protein kinase kinase kinase kinase): acts upstream of or within, IEA
- AFL1 (inositol polyphosphate kinase): acts upstream of or within, IEA

Further genes annotated to more specific terms (2):
- CDC24 (Rho family guanine nucleotide exchange factor)
- CPAR2_702230 (Ran guanyl-nucleotide exchange factor)
